Organism: Homo sapiens
Source: DGIdb

Targets (4):
- ADRA1A (adrenoceptor alpha 1A): inhibitor; ChEMBL
- ADRA1B (adrenoceptor alpha 1B): inhibitor; ChEMBL
- ADRA1D (adrenoceptor alpha 1D): inhibitor; ChEMBL
- ADRB2 (adrenoceptor beta 2): agonist; ChEMBL

Compound: ISOXSUPRINE HYDROCHLORIDE
